autosomal dominant nonsyndromic deafness 73
Danio rerio, Alliance of Genome Resources disease annotations

An autosomal dominant nonsyndromic deafness that has material basis in heterozygous mutation in the PTPRQ gene on chromosome 12q21.

Identifier: DOID:0080269
Synonyms: autosomal dominant deafness 73; DFNA73; HEARING LOSS, AUTOSOMAL DOMINANT 73
Parent terms: is a autosomal dominant nonsyndromic deafness
Evidence codes: IEA electronic annotation

Associated genes (1):
- ptprq (protein tyrosine phosphatase receptor type Q): implicated via orthology, IEA based on PTPRQ (Hsa)
